Compound: SOPHOFLAVESCENOL
Species: Homo sapiens
Database: Probes & Drugs

Targets (5):
- PDE4A (phosphodiesterase 4A): biochemical pActivity 5.59
- PDE4B (phosphodiesterase 4B): biochemical pActivity 5.59
- PDE4C (phosphodiesterase 4C): biochemical pActivity 5.59
- PDE4D (phosphodiesterase 4D): biochemical pActivity 5.59
- PDE5A (phosphodiesterase 5A): biochemical pActivity 8.1
